histone deacetylase binding
Sus scrofa, Gene Ontology annotations

Binding to histone deacetylase.

Identifier: GO:0042826
Parent terms: is a enzyme binding
Aspect: molecular function
Evidence codes: IBA biological aspect of ancestor; IEA electronic annotation; ISS sequence or structural similarity

Genes annotated directly (1):
- MEF2A (myocyte enhancer factor 2A): enables, ISS

Genes annotated directly: enables, IEA (67):
- WDTC1 (WD and tetratricopeptide repeats 1)
- HOXA10 (homeobox A10)
- TFAP4 (transcription factor AP-4)
- KAT2A (lysine acetyltransferase 2A)
- ZNHIT1 (zinc finger HIT-type containing 1)
- BCL3 (BCL3 transcription coactivator)
- SIX3 (SIX homeobox 3)
- DACT1 (dishevelled binding antagonist of beta catenin 1)
- MYOCD (myocardin)
- THAP7 (THAP domain containing 7)
- NR2C1 (nuclear receptor subfamily 2 group C member 1)
- SP1 (Sp1 transcription factor)
- BHLHE41 (basic helix-loop-helix family member e41)
- SMG5 (SMG5 nonsense mediated mRNA decay factor)
- LEF1 (lymphoid enhancer binding factor 1)
- NRIP1 (nuclear receptor interacting protein 1)
- KAT2B (lysine acetyltransferase 2B)
- FOXP3 (forkhead box P3)
- JDP2 (Jun dimerization protein 2)
- ANKRA2 (ankyrin repeat family A member 2)
- ZBTB7B (zinc finger and BTB domain containing 7B)
- HIC1 (HIC ZBTB transcriptional repressor 1)
- SIRT2 (sirtuin 2)
- HDAC5 (histone deacetylase 5)
- RAD9A (RAD9 checkpoint clamp component A)
- SKOR2 (SKI family transcriptional corepressor 2)
- HDAC2 (histone deacetylase 2)
- HDAC3 (histone deacetylase 3)
- NKX3-1 (NK3 homeobox 1)
- AKAP8L (A-kinase anchoring protein 8 like)
- CRY1 (cryptochrome circadian regulator 1)
- GLI3 (GLI family zinc finger 3)
- TAL1 (TAL bHLH transcription factor 1, erythroid differentiation factor)
- RELA (RELA proto-oncogene, NF-kB subunit)
- HDAC10 (histone deacetylase 10)
- DDX20 (DEAD-box helicase 20)
- CCND1 (cyclin D1)
- CIRSR (corepressor of RBPJ and splicing regulator)
- AKAP8 (A-kinase anchoring protein 8)
- NACC2 (NACC family member 2)
- SIK1 (salt inducible kinase 1)
- NCOR1 (nuclear receptor corepressor 1)
- CHD5 (chromodomain helicase DNA binding protein 5)
- PKN2 (protein kinase N2)
- GCM1 (glial cells missing transcription factor 1)
- TRAF6 (TNF receptor associated factor 6)
- SFPQ (splicing factor proline and glutamine rich)
- HDAC9 (histone deacetylase 9)
- HIF1A (hypoxia inducible factor 1 subunit alpha)
- HDAC6 (histone deacetylase 6)
- KPNA2 (karyopherin subunit alpha 2)
- HEY2 (hes related family bHLH transcription factor with YRPW motif 2)
- HES1 (hes family bHLH transcription factor 1)
- NR2E1 (nuclear receptor subfamily 2 group E member 1)
- BEX4 (brain expressed X-linked 4)
- NCOR2 (nuclear receptor corepressor 2)
- GMNN (geminin DNA replication inhibitor)
- NIPBL (NIPBL cohesin loading factor)
- PHB1 (prohibitin 1)
- LCOR (ligand dependent nuclear receptor corepressor)
- CAMTA2 (calmodulin binding transcription activator 2)
- ZMYND15 (zinc finger MYND-type containing 15)
- TWIST1 (twist family bHLH transcription factor 1)
- A0A8W4FHE4
- IKZF3 (IKAROS family zinc finger 3)
- INSM1 (INSM transcriptional repressor 1)
- TCF21 (transcription factor 21)

Genes annotated directly: enables, IBA (7):
BRMS1, BRMS1L, MEF2B, MIER3, MTA1, MTA2, MTA3

Genes annotated directly: enables, IBA; IEA (4):
BLTP3A MIER1 MIER2 PHF6
